Organism: Homo sapiens
Source: Enrichr library Rummagene signatures
Set type: gene sets mined from supplementary tables of open-access papers
Resource: https://rummagene.com/

Labelled up (18):
- LCORL (ligand dependent nuclear receptor corepressor like)
- HHIP (hedgehog interacting protein)
- CPB1 (carboxypeptidase B1)
- SLC2A4 (solute carrier family 2 member 4)
- RALA (RAS like proto-oncogene A)
- CPEB3 (cytoplasmic polyadenylation element binding protein 3)
- PARG (poly(ADP-ribose) glycohydrolase)
- CDKAL1 (CDKAL1 threonylcarbamoyladenosine tRNA methylthiotransferase)
- NKAIN2 (sodium/potassium transporting ATPase interacting 2)
- CALCR (calcitonin receptor)
- GALNT13 (polypeptide N-acetylgalactosaminyltransferase 13)
- ADCY5 (adenylate cyclase 5)
- KY (kyphoscoliosis peptidase)
- CENPM (centromere protein M)
- ADRB1 (adrenoceptor beta 1)
- LDLRAD2 (low density lipoprotein receptor class A domain containing 2)
- HMGA2 (high mobility group AT-hook 2)
- CCNL1 (cyclin L1)

Set: PMC3605762-NIHMS50352-supplement-2.xlsx-ST12-Supplementary Table 12 Details Of Proxy SNPs Analysed In Follow-Up Studies If The Lead SNP Was Unavailable
Study: PMC3605762
